tropomyosin binding (GO:0005523)
Mus musculus, miEAA, GO Annotations indirect mature

microRNAs (37):
- mmu-miR-129-1-3p
- mmu-miR-136-5p
- mmu-miR-466l-5p
- mmu-miR-466d-5p
- mmu-miR-539-5p
- mmu-miR-149-5p
- mmu-miR-340-5p
- mmu-miR-145a-5p
- mmu-miR-223-3p
- mmu-miR-875-3p
- mmu-miR-1951
- mmu-miR-17-5p
- mmu-miR-466i-5p
- mmu-miR-23b-3p
- mmu-miR-362-3p
- mmu-miR-5119
- mmu-miR-124-3p
- mmu-miR-19b-3p
- mmu-miR-324-3p
- mmu-miR-425-5p
- mmu-miR-34b-5p
- mmu-miR-3085-3p
- mmu-miR-329-3p
- mmu-miR-466k
- mmu-miR-3095-3p
- mmu-miR-3064-5p
- mmu-miR-696
- mmu-miR-26a-5p
- mmu-miR-129-5p
- mmu-miR-129-2-3p
- mmu-miR-7b-5p
- mmu-miR-1981-5p
- mmu-miR-342-3p
- mmu-miR-3071-5p
- mmu-miR-1896
- mmu-miR-1894-3p
- mmu-miR-1971
